Gene set: Abnormality of female internal genitalia
Species: Homo sapiens
Database: Enrichr library DisGeNET
Set type: genes associated with a disease
Resource: https://www.disgenet.org

Genes (16):
CHD7, CTC1, CXCR4, DKC1, NHP2, NOP10, PARN, RTEL1, SEMA3E, TERC, TERT, TINF2, TSC1, TSC2, USB1, WRAP53
